Organism: Homo sapiens
Source: miEAA, NPInter mature

microRNAs (43):
- hsa-miR-574-3p
- hsa-miR-1468-5p
- hsa-miR-200b-3p
- hsa-miR-367-3p
- hsa-miR-4291
- hsa-miR-122-3p
- hsa-miR-4270
- hsa-miR-146a-3p
- hsa-miR-580-3p
- hsa-miR-1915-3p
- hsa-miR-2276-3p
- hsa-miR-593-3p
- hsa-miR-516b-3p
- hsa-miR-3147
- hsa-miR-25-3p
- hsa-miR-193b-3p
- hsa-miR-92a-1-5p
- hsa-miR-3165
- hsa-miR-203a-3p
- hsa-miR-125a-3p
- hsa-miR-1282
- hsa-miR-892b
- hsa-miR-4259
- hsa-miR-145-3p
- hsa-miR-526b-3p
- hsa-miR-550a-3p
- hsa-miR-642a-5p
- hsa-miR-32-3p
- hsa-miR-381-3p
- hsa-miR-4272
- hsa-miR-432-3p
- hsa-miR-653-5p
- hsa-miR-193a-3p
- hsa-miR-219a-1-3p
- hsa-miR-1264
- hsa-miR-1179
- hsa-miR-363-3p
- hsa-miR-92b-3p
- hsa-miR-3128
- hsa-miR-1257
- hsa-miR-513b-5p
- hsa-miR-518c-3p
- hsa-miR-382-3p

microRNA set: PRKCQ
